Gene list: Human rhinovirus B52 1D
Species: Homo sapiens
Database: Enrichr library Virus-Host PPI P-HIPSTer 2020
Set type: human proteins that interact, or are predicted to interact, with a virus or viral protein
Resource: http://phipster.org/

Genes (38):
- ARHGEF4 (Rho guanine nucleotide exchange factor 4)
- ATM (ATM serine/threonine kinase)
- B2M (beta-2-microglobulin)
- BAG3 (BAG cochaperone 3)
- BRCA1 (BRCA1 DNA repair associated)
- CD101 (CD101 molecule)
- CD4 (CD4 molecule)
- CD55 (CD55 molecule (Cromer blood group))
- CD8A (CD8 subunit alpha)
- CD8B (CD8 subunit beta)
- CSNK2A1 (casein kinase 2 alpha 1)
- CTLA4 (cytotoxic T-lymphocyte associated protein 4)
- DIAPH1 (diaphanous related formin 1)
- EP300 (EP300 lysine acetyltransferase)
- EVL (Enah/Vasp-like)
- EZR (ezrin)
- FASLG (Fas ligand)
- FN1 (fibronectin 1)
- GRB2 (growth factor receptor bound protein 2)
- HAPLN1 (hyaluronan and proteoglycan link protein 1)
- ICAM1 (intercellular adhesion molecule 1)
- ICOS (inducible T cell costimulator)
- KIR3DS1 (killer cell immunoglobulin like receptor, three Ig domains and short cytoplasmic tail 1)
- LILRB1 (leukocyte immunoglobulin like receptor B1)
- LILRB2 (leukocyte immunoglobulin like receptor B2)
- NPM1 (nucleophosmin 1)
- SCN2B (sodium voltage-gated channel beta subunit 2)
- SRC (SRC proto-oncogene, non-receptor tyrosine kinase)
- SRPK2 (SRSF protein kinase 2)
- STAT1 (signal transducer and activator of transcription 1)
- STAT3 (signal transducer and activator of transcription 3)
- SUMO1 (small ubiquitin like modifier 1)
- SUMO2 (small ubiquitin like modifier 2)
- TIMD4 (T cell immunoglobulin and mucin domain containing 4)
- VARS1 (valyl-tRNA synthetase 1)
- VCAM1 (vascular cell adhesion molecule 1)
- VSTM2B (V-set and transmembrane domain containing 2B)
- YLPM1 (YLP motif containing 1)
